microRNA set: Melanogenesis
Species: Mus musculus
Database: miEAA, KEGG mature

microRNAs (198):
mmu-miR-15a-5p, mmu-miR-142a-3p, mmu-miR-3097-3p, mmu-miR-511-3p, mmu-miR-3059-5p, mmu-miR-155-3p, mmu-miR-155-5p, mmu-miR-329-3p, mmu-miR-669o-3p, mmu-miR-154-5p, mmu-miR-3089-5p, mmu-miR-1971, mmu-miR-3966, mmu-miR-182-5p, mmu-miR-690, mmu-miR-139-5p, mmu-miR-369-3p, mmu-miR-24-3p, mmu-miR-302d-3p, mmu-miR-882, mmu-miR-680, mmu-miR-223-3p, mmu-miR-3072-3p, mmu-miR-673-5p, mmu-miR-694,
mmu-miR-148b-3p, mmu-miR-374b-5p, mmu-miR-146a-5p, mmu-miR-741-3p, mmu-miR-302a-3p, mmu-miR-466o-3p, mmu-miR-425-5p, mmu-miR-1964-5p, mmu-miR-203-3p, mmu-miR-703, mmu-miR-378a-3p, mmu-miR-301b-3p, mmu-miR-675-3p, mmu-miR-20a-5p, mmu-miR-448-3p, mmu-miR-126a-3p, mmu-miR-324-3p, mmu-miR-664-3p, mmu-miR-30e-5p, mmu-miR-3085-3p, mmu-miR-590-3p, mmu-miR-546, mmu-miR-451a, mmu-miR-140-5p, mmu-miR-491-5p,
mmu-miR-297b-5p, mmu-miR-669f-3p, mmu-miR-1898, mmu-miR-145a-5p, mmu-miR-1195, mmu-miR-148a-3p, mmu-miR-466f-3p, mmu-miR-188-3p, mmu-miR-7a-2-3p, mmu-miR-222-3p, mmu-miR-3064-5p, mmu-miR-31-5p, mmu-miR-466q, mmu-miR-669j, mmu-miR-297c-5p, mmu-miR-3078-5p, mmu-miR-466a-3p, mmu-miR-380-3p, mmu-miR-804, mmu-miR-1896, mmu-miR-541-5p, mmu-miR-10a-3p, mmu-miR-466d-3p, mmu-miR-370-3p, mmu-miR-194-5p,
mmu-miR-221-3p, mmu-miR-669e-5p, mmu-miR-16-5p, mmu-miR-7a-5p, mmu-miR-434-3p, mmu-miR-134-5p, mmu-miR-203-5p, mmu-miR-669m-3p, mmu-let-7b-5p, mmu-miR-466b-3p, mmu-miR-219a-5p, mmu-miR-669a-3p, mmu-miR-466k, mmu-miR-449a-5p, mmu-miR-297b-3p, mmu-miR-126a-5p, mmu-miR-669g, mmu-miR-133a-3p, mmu-miR-5101, mmu-miR-717, mmu-miR-181a-5p, mmu-miR-362-3p, mmu-miR-3095-5p, mmu-miR-344-3p, mmu-miR-105,
mmu-miR-3087-3p, mmu-miR-208a-5p, mmu-miR-129-5p, mmu-miR-742-3p, mmu-miR-3106-5p, mmu-miR-26a-5p, mmu-miR-27a-3p, mmu-miR-713, mmu-miR-709, mmu-miR-466p-3p, mmu-miR-466c-3p, mmu-miR-344e-3p, mmu-miR-294-3p, mmu-miR-207, mmu-miR-544-5p, mmu-miR-150-5p, mmu-miR-5127, mmu-miR-146a-3p, mmu-miR-362-5p, mmu-miR-98-5p, mmu-miR-410-3p, mmu-miR-3086-3p, mmu-miR-7b-5p, mmu-miR-19b-3p, mmu-miR-654-3p,
mmu-miR-291a-3p, mmu-miR-669i, mmu-miR-467g, mmu-miR-3098-3p, mmu-miR-669c-3p, mmu-miR-683, mmu-miR-466e-3p, mmu-miR-26b-5p, mmu-miR-1941-3p, mmu-miR-297a-5p, mmu-miR-7a-1-3p, mmu-miR-141-3p, mmu-miR-302b-3p, mmu-miR-206-3p, mmu-miR-146b-5p, mmu-miR-344d-3p, mmu-miR-3065-5p, mmu-miR-466d-5p, mmu-miR-143-3p, mmu-miR-669k-3p, mmu-miR-183-5p, mmu-miR-149-5p, mmu-miR-19a-3p, mmu-miR-876-5p, mmu-miR-499-5p,
mmu-miR-3113-5p, mmu-miR-132-3p, mmu-miR-346-5p, mmu-miR-152-3p, mmu-miR-3473a, mmu-miR-679-5p, mmu-miR-335-3p, mmu-miR-1199-5p, mmu-miR-184-3p, mmu-miR-3110-5p, mmu-miR-466i-5p, mmu-miR-142a-5p, mmu-miR-466m-3p, mmu-miR-1192, mmu-miR-3470a, mmu-miR-27a-5p, mmu-miR-193b-3p, mmu-miR-34b-5p, mmu-miR-376c-3p, mmu-miR-1981-5p, mmu-miR-1958, mmu-miR-323-3p, mmu-miR-9-5p, mmu-miR-692, mmu-miR-466n-3p,
mmu-miR-1a-3p, mmu-miR-124-3p, mmu-miR-129-1-3p, mmu-miR-129-2-3p, mmu-miR-185-5p, mmu-miR-200a-3p, mmu-miR-136-5p, mmu-miR-187-3p, mmu-miR-340-5p, mmu-miR-210-3p, mmu-miR-5125, mmu-miR-669a-3-3p, mmu-miR-3082-5p, mmu-miR-669h-3p, mmu-miR-122-5p, mmu-miR-295-3p, mmu-miR-205-5p, mmu-miR-17-5p, mmu-miR-758-3p, mmu-miR-467f, mmu-miR-1b-5p, mmu-miR-495-3p, mmu-miR-466l-5p
